ASB16
Homo sapiens, Harmonizome dataset Pathway Commons Protein-Protein Interactions

ankyrin repeat and SOCS box containing 16. The protein encoded by this gene is a member of the ankyrin repeat and SOCS box-containing (ASB) family of proteins. They contain ankyrin repeat sequence and a SOCS box domain. The SOCS box serves to couple suppressor of cytokine signalling (SOCS) proteins and their binding partners with the elongin B and C complex, possibly targeting them for degradation. [provided by RefSeq, Jul 2008] (NCBI Entrez Gene Database, 92591)

Link: http://www.ncbi.nlm.nih.gov/gene/92591
Set type: interacting protein
Association: protein-protein associations from low-throughput or high-throughput protein-protein interaction data
Measurement: association by data aggregation

Genes (24):
ELOC, FTH1, CKB, RAN, VIM, AHCY, SRC, CUL5, HSPA1B, H2BC15, PGAM1, NCK1, ABL1, ELOB, H2AZ1, CSE1L, GRB2, H1-2, H4C6, H3-3A, GAPDH, FYN, HIF1AN, SVIL
